cardiac muscle
Danio rerio, Alliance of Genome Resources curated wild-type expression

Muscle composed of cardiac muscle cells that is part of the heart.

Identifier: ZFA:0005280
Parent terms: is a muscle
Child terms with annotated genes: myocardium (82); cardiac muscle cell (34)
Aspect: zebrafish anatomy

Genes expressed here (22):
- apobec2a (apolipoprotein B mRNA editing enzyme catalytic subunit 2a): (Hatching:Long-pec, RNA in situ) PMID:20440001; (Pharyngula:Prim-5, RNA in situ) PMID:20440001
- tnnc1b (troponin C type 1b (slow)): (Adult, RT-PCR) PMID:23881286
- tnnc1a (troponin C type 1a (slow)): (Adult, RT-PCR) PMID:23881286
- actc1a (actin alpha cardiac muscle 1a): (Segmentation:20-25 somites, RNA in situ) PMID:22751927; (Pharyngula:Prim-5, RNA in situ) PMID:22751927; 2 more
- trip4 (thyroid hormone receptor interactor 4): (Hatching:Long-pec, RNA in situ) PMID:26924529
- ryr2a (ryanodine receptor 2a (cardiac)): (Adult, RT-PCR) PMID:19755169
- mir133b (microRNA 133b): (Larval:Protruding-mouth, RNA in situ) PMID:27471470
- myo18b (myosin XVIIIB): (Hatching:Long-pec, RNA in situ) PMID:28104788
- mir499a (microRNA 499a): (Hatching:Long-pec, RNA in situ) PMID:27262998; (Adult, RNA in situ) PMID:27262998
- unc45b (unc-45 myosin chaperone B): (Hatching:Long-pec, RNA in situ) PMID:23144999
- ryr2b (ryanodine receptor 2b (cardiac)): (Adult, RT-PCR) PMID:19755169
- uqcc6 (ubiquinol-cytochrome c reductase complex assembly factor 6): (Larval:Protruding-mouth, RNA in situ) PMID:32161263
- myl7 (myosin, light chain 7, regulatory): (Hatching:Long-pec, RNA in situ) PMID:21852424
- ttn.2 (titin, tandem duplicate 2): (Hatching:Long-pec, RNA in situ) PMID:21852424
- ascc1 (activating signal cointegrator 1 complex subunit 1): (Hatching:Long-pec, RNA in situ) PMID:26924529
- bin1b (bridging integrator 1b): (Hatching:Long-pec, RNA in situ) PMID:24549043; (Pharyngula:Prim-5, RNA in situ) PMID:24549043
- myh6 (myosin, heavy chain 6, cardiac muscle, alpha): (Hatching:Long-pec, RNA in situ) PMID:21852424
- tpm4a (tropomyosin 4a): (Hatching:Long-pec, RNA in situ) PMID:19800866; (Hatching:Long-pec, RNA in situ) PMID:21852424; 1 more
- gjc4b (gap junction protein gamma 4b): (Larval:Protruding-mouth, immunohistochemistry) PMID:23226434
- myh7 (myosin heavy chain 7): (Hatching:Long-pec, RNA in situ) PMID:21852424
- naca (nascent polypeptide associated complex subunit alpha): (Pharyngula:Prim-5, RNA in situ) PMID:19211926
- tnnt2a (troponin T type 2a (cardiac)): (Pharyngula:Prim-5, RNA in situ) PMID:19800866; (Hatching:Long-pec, RNA in situ) PMID:21852424

Further genes annotated to more specific terms (77):
- ifi44a7 (interferon induced protein 44a7)
- col11a1a (collagen, type XI, alpha 1a)
- bmp10l (bone morphogenetic protein 10, like)
- xirp1 (xin actin binding repeat containing 1)
- kdrl (kinase insert domain receptor like)
- col2a1a (collagen, type II, alpha 1a)
- add3a (adducin 3 (gamma) a)
- cdh2 (cadherin 2, type 1, N-cadherin (neuronal))
- hsp90aa1.1 (heat shock protein 90 alpha family class A member 1, tandem duplicate 1)
- gja3 (gap junction protein, alpha 3)
- mb (myoglobin)
- bmp4 (bone morphogenetic protein 4)
- bglap (bone gamma-carboxyglutamate protein)
- col11a2 (collagen, type XI, alpha 2)
- gja5a (gap junction protein, alpha 5a)
- tcf21 (transcription factor 21)
- nkx2.4b (NK2 homeobox 4b)
- hspa5 (heat shock protein family A (Hsp70) member 5)
- dusp6 (dual specificity phosphatase 6)
- crip2 (cysteine rich protein 2)
- nexn (nexilin (F actin binding protein))
- plcg1 (phospholipase C, gamma 1)
- slc6a8 (solute carrier family 6 member 8)
- meis2b (Meis homeobox 2b)
- nkx2-5 (NK2 homeobox 5)
- itga5 (integrin subunit alpha 5)
- mstnb (myostatin b)
- hand2 (heart and neural crest derivatives expressed 2)
- hey2 (hes related family bHLH transcription factor with YRPW motif 2)
- ilk (integrin linked kinase)
- smyd1b (SET and MYND domain containing 1b)
- hspb7 (heat shock protein family B (small) member 7)
- lamb2 (laminin subunit beta 2)
- gars1 (glycyl-tRNA synthetase 1)
- tbx1 (T-box transcription factor 1)
- itga3b (integrin subunit alpha 3b)
- nfatc1 (nuclear factor of activated T cells 1)
- hspb1 (heat shock protein family B (small) member 1)
- fbxo32 (F-box protein 32)
- itgav (integrin subunit alpha V)
- lmcd1 (LIM and cysteine rich domains 1)
- nrp2b (neuropilin 2b)
- mir101a (microRNA 101a)
- pkd2 (polycystic kidney disease 2)
- tbx2b (T-box transcription factor 2b)
- cemip2 (cell migration inducing hyaluronidase 2)
- mef2ca (myocyte enhancer factor 2ca)
- spns2 (SPNS lysolipid transporter 2, sphingosine-1-phosphate)
- npnta (nephronectin a)
- lmna (lamin A)
- gamt (guanidinoacetate N-methyltransferase)
- hspb12 (heat shock protein, alpha-crystallin-related, b12)
- srfa (serum response factor a)
- vcana (versican a)
- lamb1a (laminin subunit beta 1a)
- tbx5a (T-box transcription factor 5a)
- lims1 (LIM zinc finger domain containing 1)
- lama5 (laminin subunit alpha 5)
- dpt (dermatopontin)
- stx4 (syntaxin 4)
- sgcd (sarcoglycan, delta (dystrophin-associated glycoprotein))
- nppa (natriuretic peptide A)
- lrrc10 (leucine rich repeat containing 10)
- cpt1b (carnitine palmitoyltransferase 1B (muscle))
- alcama (activated leukocyte cell adhesion molecule a)
- itgb3b (integrin subunit beta 3b)
- tbx5b (T-box transcription factor 5b)
- nr2f1a (nuclear receptor subfamily 2, group F, member 1a)
- fgf8a (fibroblast growth factor 8a)
- irx1a (iroquois homeobox 1a)
- hopx (HOP homeobox)
- mgp (matrix Gla protein)
- desma (desmin a)
- tnni1b (troponin I type 1b (skeletal, slow))
- yap1 (Yes1 associated transcriptional regulator)
- gata4 (GATA binding protein 4)
- lamc1 (laminin subunit gamma 1)
